# TFAM

Organism: Homo sapiens
Source: Harmonizome dataset Pathway Commons Protein-Protein Interactions
Set type: interacting protein
Association: protein-protein associations from low-throughput or high-throughput protein-protein interaction data
Measurement: association by data aggregation

transcription factor A, mitochondrial. This gene encodes a key mitochondrial transcription factor containing two high mobility group motifs. The encoded protein also functions in mitochondrial DNA replication and repair. Sequence polymorphisms in this gene are associated with Alzheimer's and Parkinson's diseases. There are pseudogenes for this gene on chromosomes 6, 7, and 11. Alternative splicing results in multiple transcript variants. [provided by RefSeq, Aug 2012] (NCBI Entrez Gene Database, 7019)

Genes (1435):
USP39, EP400, TDRD5, ACTBL2, PGAM5, IPO7, FUBP1, ARID3A, EEF1B2, PRMT5, RNASEH1, IMMT, RPL27A, AARS1, LSM6, GTF2B, G3BP1, DHRS2, ZC3H4, SUCLA2, TWNK, CTSD, RCC1, RPL13A, ATAD3B,
SCAF4, PRPF4, EPRS1, PGK1, GSTP1, H3-4, RUNX1, EPS15L1, IST1, TAF15, DAP3, EIF2S3, PLOD1, RBM39, SERPINH1, PDF, ZCCHC3, RPL23A, SEC31A, GLUD1, MRPL47, RPUSD3, ITSN2, CLPB, PSMB5,
VPS35, BMP2K, APEX1, H2BC11, AFDN, MRPS18C, CAPZB, ZC2HC1A, POLR3B, SMAP2, KIF2C, MAPRE1, AFG3L2, RPL13, MORF4L2, PSMB1, EED, RBM26, H4C6, MMAB, MRPS14, PDLIM7, LSG1, UBL5, RPS9,
YWHAG, SHMT2, DNMT1, KLF16, HEXIM2, MNDA, TUBB4B, ENO1, HDLBP, RPS3, RFC4, MYO18A, TJP1, YARS2, MRPS2, MRPL53, PSMA7, FBL, TRMT6, ERLIN2, DAB2, ST13, PSPC1, PRPF3, FLNB,
HNRNPK, PCNA, DDX5, POLR3F, TFB1M, LSM14B, FARS2, PSMD2, CLTB, MRPS31, BYSL, CNOT1, DHX30, FIP1L1, DDX21, H2AC1, RBMS1, PPP2CA, TSLIG3C, LASP1, HNRNPM, PAFAH1B3, HNRNPH2, GEMIN5, SF3A2,
SNRPE, SARS2, ATP5F1C, LSM7, BCLAF1, CHCHD1, RARS2, RPL30, DECR1, MTPAP, PPIG, RAB10, EEF1G, MYBBP1A, GPKOW, PTCD1, GTF2I, ADNP, RPS27, ATP5PO, HBG1, HNRNPA2B1, ACADVL, GRPEL1, ACOT9,
RPL10, AK2, QKI, RPS14, TCERG1, CLTC, CDYL, RPL12, BPIFC, ITGB1, MBNL1, RPN1, FTSJ3, EIF3K, RFC1, CRYBG1, HNRNPA0, MCC, CDC42, PTPN23, RPS28, RPS2, VDAC2, GP1BB, ATP5PD,
LMNB1, RPS27L, CCDC86, FAU, NELFA, GRB2, TCP1, HEXIM1, SLC25A1, TGM2, SF3B5, RBPJ, KRT1, CAMK2D, SF3A1, CCT3, HNRNPF, POP5, FYTTD1, RPL26L1, RPS25, PMPCB, DNAJB1, YARS1, COPA,
RAVER1, CDK1, MCM4, DDX55, SREK1, ACP1, MRPL4, CTSH, ANXA1, USP10, SUPT5H, SIPA1, PTBP3, TMEM109, NFATC2IP, DNAJA3, EXOSC5, MRPS18A, NIPSNAP1, RFC5, MRPS21, COQ8A, CLIC5, SEC31B, DNM2,
STRBP, TARS2, DDX50, EXOSC7, IGF2BP3, PCCB, MACF1, REPIN1, POLR1G, MCCC2, XRCC1, HNRNPH3, IPO4, DARS2, STON2, H1-0, DIMT1, RNF130, AIMP2, DDB1, EPB41, PABPC1, CORO1C, NELFB, FKBP4,
RPL19, RPL21, POLR2D, METTL16, SLC3A2, MATR3, SMARCA4, ALKBH2, GVINP1, MRPL20, H1-1, PEG3, RPS19, TKT, MRPL51, GART, TOP3A, TRIM56, RFC3, NAPG, ATP5PB, NABP2, PNN, NME1, TSLIG3A,
LYPLA1, ALDH1L2, ARID3B, UBAP2L, NOP53, PECR, SLC25A3, MARS1, TFRC, SMTN, AP2B1, TRIM29, GALE, DTYMK, STAU1, SUB1, ECSIT, SNRPC, TOX4, ESD, DBT, EIF3A, ATF2, LYZ, PRKCB,
TUBA1C, RPA1, MRPS5, ISCA1, CYC1, RBM17, PHGDH, VARS2, PIK3R2, GUF1, EIF3M, EIF4G1, ADIPOR1, H1-3, HPSE, YBX1, ELF1, POLG2, SOX15, DNAJC7, HNF1A, MSN, PSMD11, HNF4A, TSLIG2,
NME4, MRPL46, COLGALT1, ABCE1, HIP1R, GOLGA7, SSBP1, RANBP2, ERBIN, RPL8, SEC61B, AARD, HTATSF1, RPL17, NCBP1, PSME3, DDOST, DRAP1, MAP4, UBC, FLNA, COBLL1, DDX28, BROX, UCK2,
CCDC88C, SEPTIN2, PPID, ECPAS, CAVIN1, SART3, SRSF7, RPL23, GSTO1, BANF1, TARS1, ERH, PRDX6, MRPS28, MACROD1, YTHDF2, AKR1C1, MRTO4, CPT1A, ETFA, HNRNPA1, POLRMT, CUL3, LARP4, NQO1,
SRM, NDUFV2, HSPA5, ARPC3, CAVIN3, SGPL1, EXOSC2, COASY, NUSAP1, MCM7, KPNA2, EMG1, CAND1, PES1, MRPL22, P3H1, HARS2, SERBP1, KRT18, SMARCA5, YWHAZ, SRPRB, LUC7L, RBM4, FERMT3,
NOC4L, INPPL1, PI4KA, HSPA1B, RPL11, POLR1D, DDX1, NHP2, LSM3, ILK, MRPS15, POLR2C, MCM6, EXOSC4, MSH6, SAFB2, LCP1, CTCF, DNAJC9, IPO5, SYNCRIP, TEFM, MSH3, TIMM13, SFPQ,
STOML2, KRT2, AIMP1, SYNE1, MARCKSL1, SRSF5, RAB5C, CSNK2A1, API5, STX4, DDX46, SPTBN1, MRPL32, RPS23, H1-5, POLR2A, FXR1, HEATR1, UBE2M, GRWD1, TMPO, SRI, HNRNPL, STOM, COX4I1,
PRP4K, PABPN1, CAPZA1, SEC22B, H3-3A, ZCCHC8, HNRNPC, DDX56, TRA2B, ATP5F1B, COPE, NUP205, UBA52, RBM19, KCNAB2, RBMS2, LRRC47, VPS26A, PDLIM5, LYPLA2, CCDC59, NARS2, SLC1A3, NEDD1, YTHDF3,
PPIL4, LRBA, RBM12, SCAF11, MARCKS, NDUFS3, KHSRP, FOXK2, LRRC59, PSMA6, ERAL1, SYCP2, ANP32B, TJP2, GTPBP1, WDR36, PPT1, ARHGEF1, VDAC3, DUS3L, EIF3H, RPS20, STRAP, MCM3, MRPL3,
LSM1, RPS13, RPS12, MRPL16, PSMA5, PRDX5, MEMO1, PMVK, MRM1, DHX9, LSM12, OGDH, KRT8, MRPL11, ITGA5, SLC25A18, PFKP, MRPL50, CAP1, SDF2L1, SOX9, RCN1, H2AZ2, EEF1E1, ACOT13,
EIF4B, VCP, CD2AP, HSD17B10, MRPL10, AKR7A2, RPP38, NOP9, UBE2N, RIF1, CCT2, ECI1, RPSA, SUPV3L1, MCU, BLVRB, CDK2, SEC23B, NSUN4, NECAP2, SYK, COMT, RANBP1, DARS1, DRG1,
NAPA, A1CF, CCT6A, MTRES1, MRPS25, IK, G3BP2, PPA1, TPM3, CAMSAP3, TRMT112, SMARCAL1, CPNE1, EXOSC8, AGK, NOP14, PKM, HS2ST1, VTA1, SNRPD2, YBX3, CHERP, CLNS1A, PDK3, HBZ,
ACTN4, PRPF19, TOP1, UBE2L3, RBM27, PIP4K2A, HACD3, SRSF2, MRPL18, DNAJB11, FMR1, EIF3C, MRPS6, POLR1A, PDAP1, ALKBH5, NUP210, CKAP4, MYL6, PATL1, HNRNPLL, RALY, RPL7, ATXN2L, PARP2,
CSTF1, PTRH1, GTF2E2, ETF1, POU2F1, CELF2, TOE1, STMN1, EIF3L, TSFM, PEG10, ABCF1, SNRPF, EXOSC10, ARL2, CHMP4B, TCEANC2, MRPL1, LIG3, TAGLN2, RBM10, FUBP3, ABT1, MCM5, XRN2,
SLC25A4, SLC25A11, SEPTIN9, CLTA, CDC5L, RPL37, ACSM3, RPL18, RTRAF, CCT5, MTREX, ARF5, TRMT10C, CALM1, GDF15, CRCP, HNRNPUL2, KRT16, RSL1D1, MRPS24, ASCC3, RCC1L, CMAS, YME1L1, RPS29,
XPO1, SATB1, PARP1, USP15, QARS, ESF1, H1-2, HDAC1, H1-10, RPL32, CLPX, HSPG2, EIF4G2, DIAPH1, TPR, CELF1, IKBKE, EIF3F, TMLHE, PRPF8, CALD1, PCM1, MRPL15, NOLC1, IGF2BP1,
FGFBP1, LDHB, HIP1, RPS18, RPL3, UHRF1, EIF3B, GAR1, FEN1, BAG2, UQCRFS1, VAMP8, FASTKD1, AASS, U2AF2, S100A7, RBM42, CHMP2A, PSMC6, RPS5, ACTC1, EFTUD2, SDCBP, RPS10, SMARCC1,
PRORP, ILF2, HBG2, APTX, EHHADH, LUC7L2, ADD1, CHCHD3, PRKDC, RPS6, MRPS9, PSMG1, EXOSC9, MRPS26, RPL29, SAR1A, EEF1D, RPL26, DDX6, MRPL19, EIF4A3, LETM1, MRPL14, HSPB1, TRIM25,
TRMT2A, NDUFS2, RTCB, RPLP0, PRRC2A, RBFA, MDM2, PUS7, IDI1, AARS2, SMC4, PSIP1, NUP155, PHB2, APRT, RAP2B, CPT2, H2BC13, HBE1, RFC2, PDCD10, PTCD3, SNRNP200, HP1BP3, KRT19,
LIN28B, RPS11, NDUFV1, TYMS, SRPRA, TDP1, RPL31, DYNC1H1, YWHAH, BUD31, RPL38, KIF2A, POLB, PRDX1, U2SURP, MTIF2, AP2M1, LARP4B, PDHB, NPLOC4, PPP1CA, EDC4, NACA, SDAD1, DBN1,
MDN1, DIS3, GSTK1, RPS15A, MALSU1, ACACA, SRP9, SLC25A6, DDX18, PPP1CB, AUH, SET, CBL, H2BC1, LUC7L3, AHNAK, DLD, TOMM34, GNB1L, CHD3, PLRG1, ABCB7, MRPS23, TLN1, CCT8,
SF1, IFI16, NXF1, SART1, MRPL58, G6PD, SRSF6, GPATCH4, QPCTL, MAZ, DKC1, CGGBP1, TOP2A, SNRPB, CCT7, PUF60, HDHD5, MRPS35, THYN1, MICU1, TTLL12, ACAT1, MMUT, PELP1, MAX,
LAD1, APOE, POLR2I, NSUN2, RPS15, VARS1, CAMK2G, CTNND1, DLST, POLR3H, MRPL45, TIMM21, NOP56, SDHB, SF3B4, USP7, RAP1B, GFAP, POLD1, RPS4Y2, ARRB1, MTHFD1, PFDN2, PFKL, PTBP1,
DDX47, ACTG1, SLC25A5, RPL36A, LDHA, TBC1D15, ARPC4, VIM, AKAP8, AP2A2, SPATS2L, EEF2, HSD17B4, ELAVL1, MRPL38, RSU1, PHB1, NOP58, RTCA, IQGAP1, EIF4A1, PRDX2, RPLP2, MPO, GNAI3,
FLOT1, KRT31, TUBB6, MSI2, CWF19L2, PUSL1, CKAP5, ANXA2, APOBEC3C, PKP3, MRPL24, NDUFA2, MAPK1, CENPV, RNMT, NELFCD, RPP30, GAPDH, FN1, MRPS27, SNRNP70, PTGES3, POLR2E, AGFG1, DPY30,
MRPS16, GRSF1, SNRPB2, ALDOA, ETV3, PSMC5, EIF3G, MTDH, COA5, VASP, RARS1, XPO5, CCAR1, RPL35, ITGAV, TIA1, MGME1, NAT10, PRMT1, PLK1, VCL, MRPL43, SYMPK, MPP1, SF3B1,
RPL6, MRPL9, POP1, MRPS11, TBL2, RPL24, PPIA, FOXK1, HNRNPA3, PARS2, RPL22, NDUFAF3, FDFT1, PPIL1, TXN, TF, RPS21, TTN, DDX3Y, TMEM214, MPG, MYC, VPS28, THAP11, PSMA4,
NAA38, MYH9, NOB1, TUBA4A, HNRNPDL, HMGA1, PABPC4, LAMA5, LARP1, COPS5, HNRNPD, RAB35, NARS1, SMCHD1, FLAD1, S100A8, MRPL2, IGHG1, MCM2, HADHB, RPUSD2, PRDX3, DHX16, NGRN, SPI1,
EIF5, PSMA3, EIF4E, BUD23, PDCD6IP, CNBP, RPL27, ALDH2, CFL1, TP53, RBM14, DHX15, MRPL37, SSRP1, RAC2, H1-4, MRPL48, TRAP1, STXBP3, C1QBP, FOXP1, EWSR1, MRPS34, CPSF1, PFN1,
ADAMTSL4, CAPN1, ERLIN1, RBM15, ASNS, GTPBP10, SLC25A13, NAA15, RNASE3, EIF4H, RBBP4, TRUB2, MACROH2A1, PSMA2, RBM3, P4HB, HSPE1, TIAL1, CSE1L, LSM14A, HNRNPR, UQCRC1, POLG, KRT5, VAPA,
AFAP1, HKDC1, HSPA8, SUZ12, MTG1, KRT9, MTHFD1L, SLC25A10, OAT, GRB7, MRPL21, MOGS, IMPDH2, ESYT2, SLIRP, ZW10, THRAP3, PHF5A, ESYT1, SEPTIN7, ACTR3, GADD45GIP1, RAE1, MDH2, MYL4,
IARS1, SRSF3, FLNC, ACO2, POLR2H, HSPA9, SNRPD3, CPSF7, OPA1, LONP1, RPS8, TNIK, RAB7A, CRKL, PGD, MRPS17, POLR3A, SLC2A1, SF3B2, AP2S1, DIS3L2, PSMD12, PSMD9, OXA1L, CPSF2,
U2AF1, HNRNPH1, TTC9C, TRIM28, ASF1B, HBA2, PNKP, HMGB2, NUDT21, HNRNPU, KRT10, CSNK1A1, CAPRIN1, ARCN1, DR1, PRPS2, STIP1, SEC24C, MRPL55, RUVBL2, PSMA1, S100A10, RPL4, RPL15, RPA3,
TPI1, CNN2, PAN2, FAM120A, EXOSC6, ERC1, MRPS12, DBR1, PLEC, TSLIG3B, RPS3A, PAFAH1B2, NUDC, SRSF11, CSNK2B, UTP18, RRP12, POLR2B, MRPS18B, XRCC5, ZNF787, NME2, RAB11B, RNH1, MRPL17,
RPL10A, MRPS22, DECR2, PMPCA, CCDC124, MICU2, SLC25A12, AP2A1, SSR1, EIF5B, NTPCR, ATP5F1D, GANAB, CPSF6, MRPL44, PSMB6, NDUFS1, FASN, EIF3D, ANKRD30B, CMSS1, RPL36, SRRT, NDUFA13, COPB1,
SRSF4, LMNA, SNU13, SCAP, ZYX, ESRP2, PRRC2C, AIFM1, ITGA4, HK2, RBMX, CTSG, ME2, PYCR2, DDX39B, RCC2, HSP90AB1, SNX3, SNRPA, ATP5MG, TFPI, RPS17, MRPL49, CORO1B, RPL28,
MPHOSPH10, HMGB3, DDX54, MRPL27, CSTF2, PSMD13, PNPT1, TRIM21, MRPL41, POLD3, MIF, ZC3H15, NUCLEOLIN, PATZ1, THNSL1, RPS4X, NDUFA9, HADHA, OLA1, SNAP23, NOP16, PCBP2, TUFM, POLR3E, FLOT2,
ASPH, LRPPRC, MSH2, HSP90AA1, AZU1, PAICS, RPA2, FUS, HK1, CBX3, PDHA1, PYCR1, PDCD5, PDCD6, HSPA7, FOSL1, KHDRBS1, CLIC1, ANKRD17, LLGL2, RPS16, PNP, CAD, CWF19L1, PRKACA,
ARF6, DDX23, NUP93, FSCN1, EIF3I, CALR, NONO, GCN1, DDX42, NUP214, EPS15, HMGB1, RAC1, PRPF31, MARK2, FASTKD2, FHL2, ZFP91, KCTD12, MRPL28, DAZAP1, IGF2BP2, EIF2S2, STAT5B, PCBP1,
GMPS, MRPS7, SNRPA1, MRPL54, ATP5MF, CLIC2, ZRANB2, MGMT, PSMB2, TNPO1, RPS7, RECQL, RPL5, VCAM1, RAN, BUB3, RACK1, POLR3D, CHTF18, IGF2R, EIF3E, RPS4Y1, RPS24, HMGA2, YWHAQ,
CAPNS1, ATAD3A, YES1, MRPL39, ERI1, PTPN11, YWHAB, EBNA1BP2, C19orf53, MZT2B, ALDH1B1, ZC3HAV1, PRDX4, TFB2M, BAG6, ILF3, GALK1, ALDH18A1, EML4, PPIH, ASF1A, LARS1, IMP3, POLR1C, SF3A3,
CSTF3, MRPS30, BOLA2, XRCC6, MRPL12, SDHA, ANKHD1, TUBB, EPB41L2, PSMG2, NOA1, PUS1, SNRPD1, EXOSC1, PBXIP1, CACYBP, ADD3, MRPL40, SF3B3, PHLDB2, TSR1, NOL7, CTPS1, RPL18A, PA2G4,
DDB2, BZW2, POLDIP2, PPP1CC, RPL7A, ACTR2, SND1, UQCRC2, LIN7C, LSM2, SFXN1, RPL14, NUFIP2, EPB41L1, ATP5F1A, MCAT, TRMT61A, POLR3C, PNO1, PNPLA6, INTS3, PPP1R10, ATP6V1B2, ACLY, SRSF1,
HSDL2, RAMAC, MED1, YTHDF1, GDI2, EIF2S1, NPM1, DDX3X, PLOD3, NELFE, RPS26, COL17A1, GTPBP4, EIF2AK2, CHD4, XPA, METTL17, MRRF, ATP5ME, MRM3, TSN, ACAD9, HSPD1, FARP1, YWHAE,
SRSF9, H2BC12L, PIN1, GLRX3, KANK2, KARS1, RBM28, MRPS10, CIRBP, PRPF6, NDUFA5, NDUFS8, MYH10, FARSB, SCRIB, SMU1, PICALM, SSB, PPP2R1A, TK1, CSDE1, GLDC, NFAT5, PSMB3, PUM1,
KPNB1, CCT4, ECH1, MYL12B, DNAJB12, KIDINS220, CDH1, DHX38, MRPL13, UPF1, SAR1B, NMT1, EPB41L5, MOV10, HNRNPAB, DDX17, KRT6A, LGALS1, POLDIP3, PCMT1, ATIC, PDIA6, KIFC1, CNP, TCF12,
SRP14, EPN1, RPUSD4, VDAC1, TARDBP, ALYREF, CBFB, LARP1B, SH3BP4, EMD

Link: http://www.ncbi.nlm.nih.gov/gene/7019
